Liver - Vascular endothelial cells (cell type enriched in tissue)
Homo sapiens, Human Protein Atlas

Genes (333):
RBMS1, ARHGAP22, TMEM67, AP4M1, CASC3, ZNF761, LDLRAD2, TAMALIN, SYNGAP1, ATN1, ADARB1, SLC39A13, TAF1C, PGM2L1, COLEC12, SLCO2A1, DLL4, LYRM4, PLEKHO1, CLEC3B, PLEKHG5, FXYD5, HDGFL3, SLC7A11, MAPK12,
INTS11, ADGRL4, SLC35E4, ANKRD13B, RPL18A, NOD1, PECAM1, PRKD2, USHBP1, CNRIP1, PIP5K1C, HOMER3, ASAP1, CCDC93, ZNF300, IZUMO1, GALNT15, SHANK3, PPP1R9B, MCAM, RABL6, BTBD3, FHOD1, GPATCH8, ARMC9,
VIP, PKD1L1, TMEM185A, KLF4, SMTN, TEX10, TBC1D20, DCAF15, BBIP1, HID1, PALD1, TOX2, SYDE1, ARFGEF3, SAMD14, LSM8, RIN1, EMCN, NRG3, UBE2Z, ITGB3, ZNF813, SERPINB6, SPA17, PROSER3,
NDE1, DPCD, MPZ, LOXL2, CIZ1, ADGRF5, KIF19, MFNG, ATP7A, SH3RF3, NAALADL1, ZNF43, ELK3, NHSL2, FAM110D, GPR160, KANK3, HDAC7, HK1, ZNF783, FZD6, ZBTB40, LYPD5, SLC16A5, TRIP10,
YEATS2, TCF3, CCM2L, LRATD1, TRNAU1AP, JCAD, SIN3B, NAV1, SRL, ZNF532, PDE10A, SLC75A1, RHPN1, FLT1, ARHGEF15, RTL8B, ERG, FRMD4A, MECOM, GPATCH2L, ATG9B, NRP2, DDHD1, KDM5B, CEP89,
SLC4A11, SIPA1, NPDC1, AGAP1, IL3RA, ZBTB4, IL33, TFPT, RNF145, NBL1, LRRC32, GNG11, DOC2B, SPAAR, MAF1, CDH5, EXOC3L2, TAF4B, PLXND1, ZEB1, NLGN2, RASAL2, CYP26B1, DMWD, ITGA5,
TULP3, RAMP2, CBX2, CLEC1A, CYYR1, ARHGAP23, TAL1, RPLP2, PLPPR2, TINAGL1, CNTROB, PLEKHA8, TP53I11, MACF1, DCLRE1C, PRR29, PTDSS2, HSPG2, SNCG, FGD5, PJA1, ABCG1, MAPK11, RNASE1, SH2D3C,
AP3M2, NFATC2IP, SEMA3F, TMEM65, CTTNBP2NL, GPR4, DBN1, FBXL7, MIER2, FER, MYCT1, PALM, HMBOX1, ZDHHC13, PLSCR3, CRACDL, KSR1, RHOJ, BTNL9, HEY1, TMEM255B, LRCH3, KIAA0753, LUZP1, PRICKLE2,
CLEC14A, SMAD6, FAM219A, KCNMB4, FMNL3, PCDHGC3, ESAM, TSPO, CLDND1, SMYD4, LCMT1, GNPDA2, TMEFF1, HSDL1, TIMP1, TIE1, SHROOM4, ABO, PNMA1, C2CD3, MMRN2, ARMCX2, RAPGEF3, EFNB1, EIF5A2,
IGF1R, NOS3, ODF2L, RILPL1, HSPA12B, LDB2, DIPK2B, PREX2, NT5DC2, CPT1C, ZC3HAV1L, BNC1, ADCY4, GJA5, SEC14L1, SPRED1, PLVAP, WDR54, RASIP1, FUT1, CCDC184, PPM1F, ARAP3, NOVA1, PODXL,
SPICE1, NPR1, NOTCH4, PIP4P2, KLC1, MARCKSL1, PDE2A, SOX17, PHETA2, PDP1, NCBP3, TFPI2, STING1, FCHSD1, TMEM44, NOVA2, SEMA6B, ICAM2, HOXA5, EEF1D, ROBO4, CTDNEP1, EXOC3L1, ANGPT2, GIPC3,
ST8SIA6, TRIM56, CSNK2A2, MAP3K6, BCL6B, TBKBP1, CFAP36, LXN, TSPAN18, CAMKK1, DNAJC18, PCDH17, CEP135, MMRN1, ST6GALNAC3, ECSCR, RAI1, ARHGEF2, NETO2, AFAP1L1, ZNF738, EFNB2, GPD1L, WDR47, NRN1,
PEA15, NDNF, FBXL19, EGFL7, SOX18, CRACR2B, CD93, TMEM204, CDR2L, PRSS23, ZNF462, DYNC2I1, DMPK, TCF15, NOSTRIN, FLT4, HEG1, PLXNA2, MYO7B, PXN, EGLN3, GYPC, CRTAC1, ENG, LPCAT4,
PHACTR1, HYAL2, CLDN5, ULBP2, TYRO3, TMEM132A, PCDH12, JAM2
